Signature: Viral_Uchimura07_26genes
Species: Homo sapiens
Database: GeneSigDB
Description: Table IV. Genes common to 4 virtual cohorts.
Tissue: Viral
Study organism: Human
Platform: affy_HuGeneFL
Source paper: PMID 17970077, Table41

Genes (24):
- AIF1 (allograft inflammatory factor 1)
- AKT1 (AKT serine/threonine kinase 1)
- CD22 (CD22 molecule)
- CD47 (CD47 molecule)
- CD83 (CD83 molecule)
- COL6A1 (collagen type VI alpha 1 chain)
- CSRP1 (cysteine and glycine rich protein 1)
- CX3CR1 (C-X3-C motif chemokine receptor 1)
- CYP2F1 (cytochrome P450 family 2 subfamily F member 1)
- HLA-A (major histocompatibility complex, class I, A)
- HLA-DQB1 (major histocompatibility complex, class II, DQ beta 1)
- IDH2 (isocitrate dehydrogenase (NADP(+)) 2)
- JUNB (JunB proto-oncogene, AP-1 transcription factor subunit)
- LGALS1 (galectin 1)
- MLANA (melan-A)
- MYH9 (myosin heavy chain 9)
- NCKAP1L (NCK associated protein 1 like)
- NIPAL3 (NIPA like domain containing 3)
- PI3 (peptidase inhibitor 3)
- PTPN12 (protein tyrosine phosphatase non-receptor type 12)
- RCAN2 (regulator of calcineurin 2)
- SERPINE1 (serpin family E member 1)
- TIGD1 (tigger transposable element derived 1)
- TOMM34 (translocase of outer mitochondrial membrane 34)
